Set: KEGG_MEDICUS_REFERENCE_ADP_UDP_GLUCOSE_P2RY_GNAI_O_SIGNALING_PATHWAY
Species: Homo sapiens
Database: MSigDB 2026.2.Hs, KEGG MEDICUS pathways
Description: Pathway Definition from KEGG: (ADP,UDP-glucose) -> P2RY12/13/14 -> (GNAI,GNAO) -| ADCY. ADP/UDP-glucose-P2RY-GNAI/O signaling pathway. Pathway ID: N01908. Pathway type: Reference. Pathway class: nt06544 Neuroactive ligand signaling.
Exact source: N01908

Members (16):
GNAI3, ADCY8, ADCY2, ADCY7, GNAO1, ADCY1, ADCY4, GNAI1, P2RY14, ADCY5, P2RY12, P2RY13, ADCY9, ADCY6, GNAI2, ADCY3
